regulation of telomere maintenance via telomerase
Xenopus tropicalis, Gene Ontology annotations

Any process that modulates the frequency, rate or extent of the addition of telomeric repeats by telomerase.

Identifier: GO:0032210
Parent terms: is a regulation of telomere maintenance via telomere lengthening; is a regulation of DNA biosynthetic process
Regulates: regulates telomere maintenance via telomerase
Child terms with annotated genes: negative regulation of telomere maintenance via telomerase (2)
Aspect: biological process
Evidence codes: IBA biological aspect of ancestor; IEA electronic annotation

Genes annotated directly (3):
- terf2 (telomeric repeat binding factor 2): involved in, IBA
- pot1 (protection of telomeres 1): involved in, IBA
- atm (ATM serine/threonine kinase): acts upstream of or within, IEA

Further genes annotated to more specific terms (2):
acd, ten1
